microRNA set: PHF6
Species: Homo sapiens
Database: miEAA, TransmiR Transcription factors precursor

microRNAs (3):
hsa-mir-10396a hsa-mir-3648-2 hsa-mir-663a
